Post-Elongation Processing of Intronless pre-mRNA
Homo sapiens, Harmonizome dataset Reactome Pathways 2014

Link: http://www.reactome.org/PathwayBrowser/#/R-HSA-112297
Set type: pathway

Genes (23):
- CLP1 (cleavage factor polyribonucleotide kinase subunit 1)
- CPSF1 (cleavage and polyadenylation specific factor 1)
- CPSF2 (cleavage and polyadenylation specific factor 2)
- CPSF3 (cleavage and polyadenylation specific factor 3)
- CPSF7 (cleavage and polyadenylation specific factor 7)
- CSTF1 (cleavage stimulation factor subunit 1)
- CSTF2 (cleavage stimulation factor subunit 2)
- CSTF3 (cleavage stimulation factor subunit 3)
- LSM10 (LSM10, U7 small nuclear RNA associated)
- LSM11 (LSM11, U7 small nuclear RNA associated)
- NCBP1 (nuclear cap binding protein subunit 1)
- NCBP2 (nuclear cap binding protein subunit 2)
- NUDT21 (nudix hydrolase 21)
- PABPN1 (poly(A) binding protein nuclear 1)
- PAPOLA (poly(A) polymerase alpha)
- PCF11 (PCF11 cleavage and polyadenylation factor subunit)
- SLBP (stem-loop histone mRNA binding protein)
- SNRPB (small nuclear ribonucleoprotein polypeptides B and B1)
- SNRPD3 (small nuclear ribonucleoprotein D3 polypeptide)
- SNRPE (small nuclear ribonucleoprotein polypeptide E)
- SNRPF (small nuclear ribonucleoprotein polypeptide F)
- SNRPG (small nuclear ribonucleoprotein polypeptide G)
- ZNF473 (zinc finger protein 473)
